Organism: Homo sapiens
Source: Enrichr library lncHUB lncRNA Co-Expression
Set type: genes whose expression correlates most with the named gene across public RNA-seq samples
Resource: https://amp.pharm.mssm.edu/lnchub/

Genes (100):
CPN2, UPB1, APOC4-APOC2, SERPINC1, ITIH1, APOA1, SAA4, FTCD, F12, OTC, SLC25A47, C8B, ASPDH, HPR, SERPINA10, PIPOX, C17orf100, GCKR, C6, SERPIND1, THPO, HP, SERPINF2, CPN1, SLC13A5,
ADH6, FUOM, CYP8B1, PLGLB2, KLKB1, CA5A, CYP4F2, SERPINA4, MST1, APOC4, MAT1A, ANG, PLGLB1, CCL16, SLC10A1, F2, C8G, CYP2C8, APOA2, AGXT, APOH, PLA2G12B, HAO1, SARDH, C4BPB,
TFR2, HAAO, PON3, AFM, APOC1, ADH1A, CPB2, RBP4, APOC2, CYP2C9, SERPINA1, SERPINA11, APOM, LECT2, C8A, GOLT1A, SERPINA2, CFHR2, ITIH3, AADAC, PON1, SPP2, PLG, ASGR2, MBL2,
APOA5, ASGR1, PROC, APOC3, ALB, F7, AGMO, ABCB4, PROZ, ITIH4, ANGPTL3, AMBP, HPX, UGT2B10, SLC2A2, F11, PFKFB1, MASP2, GAMT, GLYCTK, SLC27A5, NR1I3, A1BG, CYP4A22, LEAP2

Gene list: HS1BP3-IT1
